docetaxel
Homo sapiens, DSigDB

Evidence: PubChem bioassay activity

Targets (4):
- AR (androgen receptor): Ratio Potency (uM) 0.00477156 uM
- ESR1 (estrogen receptor 1): ER Potency (uM) 0.0595572 uM; Potency 0.0596 uM
- NR3C1 (nuclear receptor subfamily 3 group C member 1): Potency 10.6822 uM
- TDP1 (tyrosyl-DNA phosphodiesterase 1): Potency 0.0011 uM; Potency 0.0012 uM; Potency 0.0033 uM
